Organism: Macaca mulatta
Source: Gene Ontology annotations
Aspect: cellular component
Evidence codes: IBA biological aspect of ancestor; IEA electronic annotation

Genes annotated directly (1):
- USH1G (USH1 protein network component sans): is active in, IBA | located in, IEA

Genes annotated directly: located in, IEA (7):
- ATP1A4 (ATPase Na+/K+ transporting subunit alpha 4)
- CFAP410 (cilia and flagella associated protein 410)
- IFT52 (intraflagellar transport 52)
- LOC696443
- MYO7A (myosin VIIA)
- PEX6 (peroxisomal biogenesis factor 6)
- SDCCAG8 (SHH signaling and ciliogenesis regulator SDCCAG8)

Further genes annotated to more specific terms (95):
- A0A1D5QA68
- A0A1D5QH92
- A0A5F8AJB8
- ABCA4 (ATP binding cassette subfamily A member 4)
- ANK3 (ankyrin 3)
- ARR3 (arrestin 3)
- ARRB1 (arrestin beta 1)
- ARRB2 (arrestin beta 2)
- BBS4 (Bardet-Biedl syndrome 4)
- BSG (basigin)
- CDHR1 (cadherin related family member 1)
- CERKL (ceramide kinase like)
- CETN3 (centrin 3)
- CIB2 (calcium and integrin binding family member 2)
- CNGB3 (cyclic nucleotide gated channel subunit beta 3)
- CRB1 (crumbs cell polarity complex component 1)
- FAM161A (FAM161 centrosomal protein A)
- GNA11 (G protein subunit alpha 11)
- GNAT1 (G protein subunit alpha transducin 1)
- GNAT2 (G protein subunit alpha transducin 2)
- GNAT3 (G protein subunit alpha transducin 3)
- GNB1 (G protein subunit beta 1)
- GNB5 (G protein subunit beta 5)
- GNGT1 (G protein subunit gamma transducin 1)
- GRK1 (G protein-coupled receptor kinase 1)
- GRK7 (G protein-coupled receptor kinase 7)
- GUCA1A (guanylate cyclase activator 1A)
- GUCA1B (guanylate cyclase activator 1B)
- GUCA1C (guanylate cyclase activator 1C)
- GUCY2D (guanylate cyclase 2D, retinal)
- GUCY2F (guanylate cyclase 2F, retinal)
- HNF1A (HNF1 homeobox A)
- IFT140 (intraflagellar transport 140)
- IFT20 (intraflagellar transport 20)
- IFT57 (intraflagellar transport 57)
- IMPG1 (interphotoreceptor matrix proteoglycan 1)
- IQCB1 (IQ motif containing B1)
- KIFAP3 (kinesin associated protein 3)
- LCA5 (lebercilin LCA5)
- LOC114669927 (X-linked retinitis pigmentosa GTPase regulator)
- LOC701476 (protocadherin beta-15)
- LYAR (Ly1 antibody reactive)
- MAGI2 (membrane associated guanylate kinase, WW and PDZ domain containing 2)
- MAK (male germ cell associated kinase)
- MAP1A (microtubule associated protein 1A)
- MAP1B (microtubule associated protein 1B)
- MYO3B (myosin IIIB)
- MYRIP (myosin VIIA and Rab interacting protein)
- NPHP4 (nephrocystin 4)
- OCRL (OCRL inositol polyphosphate-5-phosphatase)
- OPN1LW (opsin 1, long wave sensitive)
- OPN1MW (opsin 1, medium wave sensitive)
- OPN1SW (opsin 1, short wave sensitive)
- OPN3 (opsin 3)
- OPN5 (opsin 5)
- PCARE
- PCDH15 (protocadherin related 15)
- PCDHB13 (protocadherin beta 13)
- PDC (phosducin)
- PDE6A (phosphodiesterase 6A)
- PDE6B (phosphodiesterase 6B)
- PDE6C (phosphodiesterase 6C)
- PDE6D (phosphodiesterase 6D)
- PDE6G (phosphodiesterase 6G)
- PDE6H (phosphodiesterase 6H)
- PRCD (photoreceptor disc component)
- PROM1 (prominin 1)
- PRPH2 (peripherin 2)
- PTGS1 (prostaglandin-endoperoxide synthase 1)
- RD3 (RD3 regulator of GUCY2D)
- RGS9 (regulator of G protein signaling 9)
- RGS9BP (regulator of G protein signaling 9 binding protein)
- RHO (rhodopsin)
- ROM1 (retinal outer segment membrane protein 1)
- RP1 (RP1 axonemal microtubule associated)
- RPGR (retinitis pigmentosa GTPase regulator)
- RPGRIP1 (RPGR interacting protein 1)
- RPGRIP1L (RPGRIP1 like)
- SAG (S-antigen visual arrestin)
- SEPTIN2 (septin 2)
- SLC24A1 (solute carrier family 24 member 1)
- SLC24A4 (solute carrier family 24 member 4)
- SNAP25 (synaptosome associated protein 25)
- SPATA7 (spermatogenesis associated 7)
- SPTBN5 (spectrin beta, non-erythrocytic 5)
- STX3 (syntaxin 3)
- TBCC (tubulin folding cofactor C)
- TOPORS (TOP1 binding arginine/serine rich protein, E3 ubiquitin ligase)
- TSGA10IP (testis specific 10 interacting protein)
- TTC8 (tetratricopeptide repeat domain 8)
- USH2A (usherin)
- VCAN (versican)
- WDR19 (WD repeat domain 19)
- WHRN (whirlin)
- ZNF319 (zinc finger protein 319)

GO term: photoreceptor cell cilium
A specialised 9+0 non-motile cilium found in photoreceptor cells. A ciliary transition zone called 'photoreceptor connecting cilium' links the photoreceptor outer segment to the inner segment.
Identifier: GO:0097733
Synonyms: photoreceptor cilium
Parent terms: is a neuron projection; is a 9+0 non-motile cilium
Child terms with annotated genes: photoreceptor outer segment (85); photoreceptor connecting cilium (33)
